Organism: Drosophila melanogaster
Source: Alliance of Genome Resources curated wild-type expression

Genes expressed here (1):
- tll (tailless): (embryonic stage 10, in situ reporter) PMID:12835380; (embryonic stage 11, in situ reporter) PMID:12835380

Structure: Pcd3 neuroblast
Neuroblast 3 of the dorsal central protocerebrum.
Identifier: FBbt:00005866
Parent terms: is a dorsal central protocerebral neuroblast
